Paraganglioma
Homo sapiens, Enrichr library DisGeNET

Set type: genes associated with a disease
Resource: https://www.disgenet.org

Genes (82):
ATM, ATRX, BAP1, CALCA, CDKN1B, CDKN2A, CHGA, CMAS, CNTN4, DBH, EGLN1, EGLN2, ELK3, EPAS1, EPHB1, ERBB2, FGFR1, FH, FLT1, GNA12, GRN, GUSB, HIF1A, HSD17B6, IDH1,
IDH2, IGH, ISCU, JAG2, KIT, KMT2D, MAX, MDH2, MEN1, MERTK, MGMT, MIR210, MIR382, MPZL2, MTA1, MYC, MYO5B, NF1, NNMT, PGR, PHOX2B, PNMT, PPY, PRDM2, PROM1,
RASSF1, RASSF5, RET, RPS6KB1, S100A1, S100B, SARDH, SDHA, SDHAF2, SDHAF3, SDHB, SDHC, SDHD, SDS, SLC18A2, SLC26A4, SLC6A2, SMUG1, SNAI1, SST, SSTR2, SYP, TET1, TH, TMEM127,
TP53, TRBV20OR9-2, TSC1, TTR, TXNRD1, VEGFA, VHL
